developmental and epileptic encephalopathy 88
Rattus norvegicus, Rat Genome Database disease ontology annotations

A developmental and epileptic encephalopathy that has material basis in homozygous or compound heterozygous mutation in the MDH1 gene on chromosome 2p15.

Identifier: DOID:0112222
Synonyms: DEE88; early infantile epileptic encephalopathy 88; EIEE88
Parent terms: is a early infantile epileptic encephalopathy; is a autosomal recessive disease; is a developmental and epileptic encephalopathy
Evidence codes: ISO sequence orthology

Genes annotated directly (1):
- Mdh1 (malate dehydrogenase 1): ISO from OMIM
